# nuclear pore localization (GO:0051664)

Organism: Mus musculus
Source: miEAA, GO Annotations indirect mature

microRNAs (7):
mmu-miR-686, mmu-miR-9-5p, mmu-miR-23a-3p, mmu-miR-129-5p, mmu-miR-23b-3p, mmu-miR-297a-5p, mmu-miR-34b-5p
